mmu-miR-3089-3p
Mus musculus, DIANA-TarBase v9

Targets supported by HITS-CLIP (3):
Cox14, Plagl2, Tgtp1
